Organism: Rattus norvegicus
Source: Gene Ontology annotations
Aspect: biological process
Evidence codes: ISO sequence orthology

Genes annotated directly (3):
- Akr1c3 (aldo-keto reductase family 1, member C3): involved in, ISO
- Akr1b15 (aldo-keto reductase family 1 member B15): involved in, ISO
- Akr1b10 (aldo-keto reductase family 1 member B10): involved in, ISO

GO term: farnesol catabolic process
The chemical reactions and pathways resulting in the breakdown of the sesquiterpenoid alcohol farnesol, 3,7,11-trimethyl-2,6,10,dodecatrien-1-ol.
Identifier: GO:0016488
Synonyms: farnesol breakdown; farnesol catabolism; farnesol degradation
Parent terms: is a polyprenol catabolic process; is a sesquiterpenoid catabolic process; is a farnesol metabolic process; is a primary alcohol catabolic process
